Disease: Machado-Joseph disease
Species: Mus musculus
Database: Alliance of Genome Resources disease annotations
Description: An autosomal dominant cerebellar ataxia that is characterized by slow degeneration of the hindbrain and has material basis in expansion of CAG triplet repeats (glutamine) in the ATXN3 gene.
Identifier: DOID:1440
Synonyms: autosomal dominant striatonigral degeneration; Azorean ataxia; Azorean disease; Azorean Neurologic Disease; Joseph Azorean Disease; Joseph Disease
Parent terms: is a autosomal dominant cerebellar ataxia
Evidence codes: IEA electronic annotation; TAS traceable author statement

Associated genes (7):
- Atxn3 (ataxin 3): marker via orthology, IEA based on ATXN3 (Hsa) | implicated, TAS (Atxn3<em1Jhus>) PMID:34716557 | implicated via orthology, IEA based on ATXN3 (Hsa); IEA based on ATXN3 (Hsa), atx-3 (Cel)
- Becn1 (beclin 1, autophagy related): marker via orthology, IEA based on BECN1 (Hsa)
- Gfpt1 (glutamine fructose-6-phosphate transaminase 1): implicated via orthology, IEA based on gfat-1 (Cel)
- Gfpt2 (glutamine fructose-6-phosphate transaminase 2): implicated via orthology, IEA based on gfat-1 (Cel)
- S100b (S100 protein, beta polypeptide, neural): marker via orthology, IEA based on S100B (Hsa)
- Slc18a2 (solute carrier family 18 (vesicular monoamine), member 2): marker via orthology, IEA based on Slc18a2 (Rno)
- Th (tyrosine hydroxylase): marker via orthology, IEA based on Th (Rno)
